Human alphaherpesvirus 1 envelope glycoprotein E (gene: US8)
Homo sapiens, Enrichr library Virus-Host PPI P-HIPSTer 2020

Set type: human proteins that interact, or are predicted to interact, with a virus or viral protein
Resource: http://phipster.org/

Genes (34):
YWHAE, GRB2, FN1, YWHAG, HSP90AB1, UBC, BAG3, ATM, LILRB2, LILRB1, TAPBP, BRCA1, HSP90AA1, YWHAZ, TTN, SRC, SFN, ITGA4, HSPA5, YWHAB, KIR3DS1, EGFR, HLA-DRB1, STAT1, YWHAH,
VCAM1, YWHAQ, STAT3, MSN, CD8A, ARHGEF4, A8MT79, HLA-DMA, B2M
